# Cancer cell, Blood, Breast Cancer (circulating)

Organism: Homo sapiens
Source: CellMarker 2.0
Tissue: Blood
Condition: Breast Cancer (circulating)

Marker genes (8):
- CD44 (CD44 molecule (IN blood group)): experiment (PMID 26631983)
- PLAUR (plasminogen activator, urokinase receptor): experiment (PMID 26631983)
- PTPRC (protein tyrosine phosphatase receptor type C): reported as CD45; experiment (PMID 26631983)
- CD24 (CD24 molecule): experiment (PMID 26631983)
- ERBB2 (erb-b2 receptor tyrosine kinase 2): reported as HER2; experiment (PMID 24892731)
- Integrin beta-1: experiment (PMID 26631983)
- EPCAM (epithelial cell adhesion molecule): experiment (PMID 24892731, 26631983)
- KLK3 (kallikrein related peptidase 3): reported as PSA; experiment (PMID 24892731)

Cell Ontology: CL:0001064
Papers: Differential detection of tumor cells using a combination of cell rolling, multivalent binding, and multiple antibodies. Analytical chemistry 2014 (PMID 24892731) | The isolation and characterization of CTC subsets related to breast cancer dormancy. Scientific reports 2015 (PMID 26631983)
